nitric oxide biosynthetic process
Canis lupus familiaris, Gene Ontology annotations

The chemical reactions and pathways resulting in the formation of nitric oxide, nitrogen monoxide (NO), a colorless gas only slightly soluble in water.

Identifier: GO:0006809
Synonyms: nitric oxide anabolism; nitric oxide biosynthesis; nitric oxide formation; nitric oxide synthesis
Parent terms: is a biosynthetic process; is a nitric oxide metabolic process
Aspect: biological process
Evidence codes: IBA biological aspect of ancestor; IEA electronic annotation

Genes annotated directly (6):
- CYB5R3 (cytochrome b5 reductase 3): involved in, IEA
- NOS1 (nitric oxide synthase 1): involved in, IEA; IBA
- NOS2 (nitric oxide synthase 2): involved in, IEA; IBA
- NOS3 (nitric oxide synthase 3): involved in, IEA; IBA
- POR (cytochrome p450 oxidoreductase): involved in, IBA
- SPR (sepiapterin reductase): involved in, IEA
